# regulation of muscle contraction (GO:0006937)

Organism: Drosophila melanogaster
Source: FlyEnrichr library GO Biological Process GeneRIF Predicted zscore
Set type: genes predicted for the term from their co-expression with genes already linked to it

Genes (33):
ALiX, Arf1, Arp3, ATP6AP2, Catsup, Cdc42, cpa, Cyfip, DCTN2-p50, drk, eIF3e, EndoGI, Jra, l(2)gd1, MAPk-Ak2, Mlc-c, Myo31DF, mys, Ns2, parvin, Pp1-87B, Rab6, Rel, Rho1, Septin2,
shrb, sqh, stac, Syb, tsr, Vps2, Vps35, wol
